Organism: Mus musculus
Source: Enrichr library Allen Brain Atlas
Set type: genes expressed above or below the brain average in a brain structure
Resource: http://www.brain-map.org/

Up-regulated or higher (301):
Abcc2, Abhd10, Acad8, Acot8, Actr5, Adamts10, Adamts6, Adamtsl2, Agbl2, Agpat3, Agr2, Ahr, Aicda, Aif1, Aknad1, Allc, Alx1, Angptl1, Anln, Apcs, Apob, Arg1, Armcx5, Artn, Asb14,
Atg5, Aurkb, Avl9, Awat1, Baz2b, Bcl10, Bend3, Btd, C10ORF11, C12ORF65, C4ORF22, C9ORF85, Cacng1, Capza3, Casp8ap2, Cast, Ccdc127, Ccdc38, Ccdc61, Ccs, Cd83, Cda, Cenpq, CHST6, Cideb,
Ckap2l, Cldn22, Ccr4, Cog8, Crbn, Cstb, Ctrc, Ctrl, Cyp7a1, Cyth2, Dcaf10, Dcaf4, Dmbx1, Dnajc5b, Dnase1, Dnlz, Dsc2, Dtd1, Dus4l, Dytn, Edem1, Edil3, Egf, Elf4, Emilin3,
Enkur, Ermp1, ERVFRD-1, Esyt1, Exog, Fabp5, Fam124b, Fam135a, Fam170a, Fam170b, Fan1, Fbxl7, Fbxo17, Fbxw8, Fgf15, Fggy, Folr2, Foxa3, Frrs1, Frs3, Galm, Galnt1, Galntl5, Gbx2, Gfral,
Gja8, Gmps, Gngt1, Gphb5, Gpr45, Gpr82, Gramd2b, Grem2, Grin3b, Gtse1, H1f8, Ppox, Hcrtr2, Hdac10, Hlx, Hmmr, Hmox1, Hmx1, Hoxb13, Hoxd10, Hpx, Igf1, Il4, Il4i1, Impg1,
Ip6k3, Irak3, Irf7, Isoc1, Itga4, Itpr3, Kcnj16, Kcnmb2, Kctd5, KIAA1324L, Kiss1, Klf2, Klhl15, Lcn9, Lctl, Lias, Lmx1b, Lrp2, Lrp2bp, Lrrc27, Ly6g6d, Lypd4, Lysmd3, Mast4, Mbtps2,
Med8, Mgp, Mill2, Minpp1, Mkks, Mmel1, Mnat1, Mpp4, Msgn1, Msto1, Mybphl, Myh7, Myl12b, Myom3, Ncoa4, Ndst2, Ndufaf2, Nedd1, Ngfr, Ninl, Nod2, Nodal, Nt5c, Nxph2, Oasl2,
Ocm, Olig3, Or10j5, Or13a1, Or2b11, Or4q3, Or51d1, Or52d1, Otor, Otos, Otx1, Palb2, Pard6g, Pcdhb1, Pcdhga11, Pcdhga2, Pcnx3, Pdcl3, Pdgfrl, Peli3, Pilrb1, Pla2g4a, Plac8, Pnpo, Pon3,
Pou2af3, Ppip5k2, Ppp1r14b, Prodh2, Prpf4, Prr9, Psma8, Ptpn18, Pycr2, Pyy, Qprt, Rbks, Rbm44, Rbm4b, Rbmx2, Rel, Rfx6, Rhag, Rnf115, Ryk, Serpina11, Sfrp4, Sgpp1, Shd, Shq1,
Slamf1, Slc16a12, Slc22a13, Slc25a31, Slc25a47, Slc35f2, Slc36a4, Slc38a4, Smpdl3b, Snx22, Snx6, Sord, Sox5, Spats1, Spint4, Spn, Spryd4, Stk32a, Sumo3, Syce2, Syt4, Taar6, Taf7l, TAS2R4, TAS2R41,
TAS2R7, Tbx15, Tbx21, Tex13b, Tfpi, Thtpa, Thumpd2, Tigd4, Tjp3, Tm7sf2, Tmco1, Tmem17, Tmem54, Tmprss7, Tnni3, Tnni3k, Tph2, Traf3, Traf7, Trat1, Trib3, Trim36, Trim55, Tshr, Tshz2,
Tssc4, Ubqln3, Ucp3, Ufc1, Umodl1, Upk1b, Usp42, Wdr18, Wnt2b, Wnt8b, Wt1, Xpnpep2, Yars1, Yipf2, Zcchc17, Zcwpw1, Zdhhc12, Zfhx4, Zfp2, Zfp3, Zfp341, Zfp503, Zfp641, Zfx, ZNF189,
ZNF208

Down-regulated or lower (300):
Abhd13, Acot2, Agap2, Agbl5, Ankrd39, Ankrd45, Anpep, Arfgap1, Arhgap33, Arhgap45, Arhgdib, Armc5, Arnt, Atat1, Atn1, Atp6v1c1, Atp6v1e2, Atxn1, Atxn2l, Baz1b, Brwd3, C15ORF41, C16ORF96, C1qa, C1qc,
C2cd2l, C4ORF29, C9ORF78, Calb1, Camk2a, Capn10, Cbln1, Cbx4, Ccdc82, Ccnb3, Cd200r1l, Cd38, Cd47, Cdc42bpa, Cdk5r2, Cdk7, Cdx1, Celf2, Celf3, Chmp4c, Chtf8, Cidea, Cilk1, Cited2, Cldn19,
Cnbp, Cnnm4, Ctnnb1, Ctps2, Ctsh, Ctsz, Ctxn1, Dbr1, Dcaf1, Ddx17, Deaf1, Dkc1, Dlk2, Dlx3, Dnaaf4, Doc2b, Dock2, Dscam, E2f1, Egr1, Ehd2, Eif2ak2, Eif2ak4, Emilin1, Ereg,
Exoc3l2, FAHD2B, Fam32a, Fbxl14, Fbxl3, Fbxl5, Fbxo22, Fgfbp1, Fhip1b, Fkbp15, Fxn, Gapdh, Gas7, Gdf6, Gdpd2, Gga1, Galt, Gins2, Gja1, Glipr1l2, Glod4, Glra3, Gnb4, Gpr146, Grik1,
Grik3, Grm7, Gtf2a1, Gtsf1, Hdgfl3, Hdhd5, Hhex, Hipk1, Hmg20a, Hmgn1, Hnrnpm, Hnrnpu, Hrh3, Hspb7, Igfbp5, Igfbpl1, Il36g, Ing4, Itm2c, Jam2, Jph4, Kcnip3, Kcnj9, Kcnk18, Kctd13,
Kif11, Kif24, Klc3, Ky, Lactb2, Lancl1, Ldha, Leng8, Lilra5, Limd2, Lingo3, Lman1, Lonrf3, Lrrc2, Lrrn2, Lsm11, Ltbp4, Luc7l2, Magi2, Malt1, Man2c1, Mansc1, Map3k15, Map3k2, Map3k5,
Mat2a, Mboat2, Mef2d, METTL2A, Mlf2, Mlph, Mmd, Morn4, Mov10, Mpig6b, Mpp3, Mprip, Mpv17l2, Mri1, Narf, Ncf2, Ndufb11, Nedd4l, Neu3, Nherf1, Nnat, Nr1i2, Nup35, Nxph3, Optc,
Or1q1, Osbp2, Papola, Pcdhga12, Pcdhga9, Pcgf2, Pdxp, Pdyn, Pdzd4, Pdzrn4, Per2, Pes1, Pgpep1, Phc1, Piga, Pik3r6, Plagl1, Plxnb2, Ppic, Ppp1r17, Prkcg, Pkd1, Prkg1, Prm3, Prrc2a,
Ptprb, Ptprz1, Rab11b, Rab17, Rad21, Rapgefl1, Rassf10, Rbm20, Rccd1, Rdh16, Rfc5, Rfx4, Rgl2, Rims3, Rnf25, Rnf5, Rpl21, Rsph4a, Rtbdn, Runx2, Rxfp2, Rxfp3, S100a8, Safb, Sash1,
Sbf2, Scai, Scn3a, Sdc3, Sec61a1, Sema3f, Serpinb11, Sfpq, Shc3, Shisa7, Sike1, Sirt6, Six2, Six3, Slc12a9, Slc16a11, Slc17a9, Slc30a2, Slc39a4, Slc43a3, Slc6a17, Slc7a11, Smarca1, Sobp, Sorcs2,
Spon1, Srgap1, Sstr1, St8sia2, St8sia6, Stk11, Stk32b, Stxbp5, Sugp2, Syne1, Syngap1, Synpr, Sys1, Syt1, Syt5, Syt6, Tent5b, Timp2, Tmc8, Tmem132a, Tmem196, Tmie, Tnrc6b, Tob1, Tpm3,
Trank1, Trp53i11, Ttyh1, Tub, Txn2, Txndc12, Ubtf, Unc13b, Usp27x, Usp30, Utp23, Utp4, Vegfa, Wipi1, Xrcc1, Zc3h12a, Zer1, Zfp335, Zfp827, Zmiz1, Zmynd11, ZNF606, ZNF777, Zp1, Zp2

Gene list: r6 basal plate
